Organism: Mus musculus (genes given as human orthologs)
Source: Harmonizome dataset MPO Gene-Phenotype Associations
Set type: phenotype
Association: gene-phenotype associations from phenotyping studies of knockout mice
Measurement: association by various assays depending on phenotype

Genes (38):
- ATP5F1A (ATP synthase F1 subunit alpha)
- ARPC4 (actin related protein 2/3 complex subunit 4)
- USP3 (ubiquitin specific peptidase 3)
- ELK4 (ETS transcription factor ELK4)
- MIGA2 (mitoguardin 2)
- PLVAP (plasmalemma vesicle associated protein)
- ACSBG2 (acyl-CoA synthetase bubblegum family member 2)
- TNS2 (tensin 2)
- ELMOD1 (ELMO domain containing 1)
- JAK1 (Janus kinase 1)
- DBN1 (drebrin 1)
- CPAP (centrosome assembly and centriole elongation protein)
- GRHL3 (grainyhead like transcription factor 3)
- PARVB (parvin beta)
- RSAD1 (radical S-adenosyl methionine domain containing 1)
- DLL1 (delta like canonical Notch ligand 1)
- TFF1 (trefoil factor 1)
- UBR1 (ubiquitin protein ligase E3 component n-recognin 1)
- CLK1 (CDC like kinase 1)
- NEU1 (neuraminidase 1)
- ARPC2 (actin related protein 2/3 complex subunit 2)
- COL4A5 (collagen type IV alpha 5 chain)
- WWOX (WW domain containing oxidoreductase)
- CHD7 (chromodomain helicase DNA binding protein 7)
- ADA (adenosine deaminase)
- MGAT2 (alpha-1,6-mannosyl-glycoprotein 2-beta-N-acetylglucosaminyltransferase)
- AKAP9 (A-kinase anchoring protein 9)
- MECOM (MDS1 and EVI1 complex locus)
- KISS1R (KISS1 receptor)
- MAP2K2 (mitogen-activated protein kinase kinase 2)
- TBC1D2B (TBC1 domain family member 2B)
- SLC38A10 (solute carrier family 38 member 10)
- USP24 (ubiquitin specific peptidase 24)
- ZMPSTE24 (zinc metallopeptidase STE24)
- RELB (RELB proto-oncogene, NF-kB subunit)
- LAMB2 (laminin subunit beta 2)
- ARID4A (AT-rich interaction domain 4A)
- CYB561 (cytochrome b561)

Gene list: decreased circulating total protein level
Link: http://www.informatics.jax.org/searches/Phat.cgi?id=MP:0005567
